Organism: Homo sapiens
Source: Enrichr library Virus-Host PPI P-HIPSTer 2020
Set type: human proteins that interact, or are predicted to interact, with a virus or viral protein
Resource: http://phipster.org/

Genes (37):
- ACTN1 (actinin alpha 1)
- APP (amyloid beta precursor protein)
- BAG3 (BAG cochaperone 3)
- BRCA1 (BRCA1 DNA repair associated)
- CD55 (CD55 molecule (Cromer blood group))
- CDK2 (cyclin dependent kinase 2)
- CUL1 (cullin 1)
- CUL3 (cullin 3)
- CXADR (CXADR cell adhesion molecule)
- CYC1 (cytochrome c1)
- EGFR (epidermal growth factor receptor)
- ELAVL1 (ELAV like RNA binding protein 1)
- ESR1 (estrogen receptor 1)
- GRB2 (growth factor receptor bound protein 2)
- GSK3B (glycogen synthase kinase 3 beta)
- HBM (hemoglobin subunit mu)
- HSPA4 (heat shock protein family A (Hsp70) member 4)
- ING2 (inhibitor of growth family member 2)
- NPM1 (nucleophosmin 1)
- PLS3 (plastin 3)
- POU2F1 (POU class 2 homeobox 1)
- SFN (stratifin)
- SNX6 (sorting nexin 6)
- STAT3 (signal transducer and activator of transcription 3)
- SUMO2 (small ubiquitin like modifier 2)
- TAP2 (transporter 2, ATP binding cassette subfamily B member)
- TERF2 (telomeric repeat binding factor 2)
- TP53 (tumor protein p53)
- TRIB3 (tribbles pseudokinase 3)
- UBC (ubiquitin C)
- VCP (valosin containing protein)
- YWHAB (tyrosine 3-monooxygenase/tryptophan 5-monooxygenase activation protein beta)
- YWHAE (tyrosine 3-monooxygenase/tryptophan 5-monooxygenase activation protein epsilon)
- YWHAG (tyrosine 3-monooxygenase/tryptophan 5-monooxygenase activation protein gamma)
- YWHAH (tyrosine 3-monooxygenase/tryptophan 5-monooxygenase activation protein eta)
- YWHAQ (tyrosine 3-monooxygenase/tryptophan 5-monooxygenase activation protein theta)
- YWHAZ (tyrosine 3-monooxygenase/tryptophan 5-monooxygenase activation protein zeta)

Gene list: Echovirus E19 3D
